non-collagenous component of interstitial matrix
Mus musculus, Gene Ontology annotations

The non-collagenous component of interstitial extracellular matrices, including glycoprotein like fibronectin and elastin.

Identifier: GO:0140149
Parent terms: is a external encapsulating structure; part of solid phase of interstitial matrix
Child terms with annotated genes: fibronectin fibril (1); elastic fiber (47); tenascin complex (3); matrilin complex (4); thrombospondin complex (5)
Aspect: cellular component
Evidence codes: IDA direct assay; IEA electronic annotation; IMP mutant phenotype; ISS sequence or structural similarity; TAS traceable author statement

Genes annotated directly (141):
- Abi3bp (ABI family member 3 binding protein): located in, TAS PMID:36399478
- Adipoq (adiponectin, C1Q and collagen domain containing): located in, TAS PMID:36399478
- Aebp1 (AE binding protein 1): located in, TAS PMID:36399478
- Ambn (ameloblastin): located in, TAS PMID:36399478; TAS PMID:38815936
- Amelx (amelogenin, X-linked): located in, TAS PMID:36399478
- Bglap (bone gamma carboxyglutamate protein): located in, TAS PMID:36399478
- Bmper (BMP-binding endothelial regulator): located in, TAS PMID:36399478
- Bsph1 (binder of sperm protein homolog 1): located in, TAS PMID:36399478
- Ccn1 (cellular communication network factor 1): located in, IDA PMID:23825719; IEA
- Ccn2 (cellular communication network factor 2): located in, IDA PMID:23825719; IEA
- Ccn3 (cellular communication network factor 3): located in, IDA PMID:23825719; IEA
- Ccn4 (cellular communication network factor 4): located in, IDA PMID:23825719; IEA
- Ccn5 (cellular communication network factor 5): located in, IDA PMID:23825719
- Ccn6 (cellular communication network factor 6): located in, IDA PMID:23825719; IEA
- Cdcp2 (CUB domain containing protein 2): located in, TAS PMID:36399478
- Cilp (cartilage intermediate layer protein, nucleotide pyrophosphohydrolase): located in, TAS PMID:36399478
- Cilp2 (cartilage intermediate layer protein 2): located in, TAS PMID:36399478
- Coch (cochlin): located in, TAS PMID:36399478
- Comp (cartilage oligomeric matrix protein): located in, TAS PMID:36399478
- Creld1 (cysteine-rich with EGF-like domains 1): located in, TAS PMID:22159717; ISS; IEA
- Creld2 (cysteine-rich with EGF-like domains 2): located in, TAS PMID:22159717; IDA PMID:32181934; IEA
- Crim1 (cysteine rich transmembrane BMP regulator 1): located in, TAS PMID:36399478
- Crispld2 (cysteine-rich secretory protein LCCL domain containing 2): located in, TAS PMID:36399478
- Cthrc1 (collagen triple helix repeat containing 1): located in, TAS PMID:36399478
- Dmbt1 (deleted in malignant brain tumors 1): located in, TAS PMID:36399478
- Dmp1 (dentin matrix protein 1): located in, TAS PMID:36399478; IEA
- Dpt (dermatopontin): located in, TAS PMID:36399478
- Dspp (dentin sialophosphoprotein): located in, TAS PMID:36399478
- Ecm1 (extracellular matrix protein 1): located in, TAS PMID:36399478
- Edil3 (EGF-like repeats and discoidin I-like domains 3): located in, TAS PMID:36399478
- Efemp1 (epidermal growth factor-containing fibulin-like extracellular matrix protein 1): located in, TAS PMID:36399478
- Efemp2 (epidermal growth factor-containing fibulin-like extracellular matrix protein 2): located in, TAS PMID:36399478
- Egflam (EGF-like, fibronectin type III and laminin G domains): located in, TAS PMID:36399478
- Eln (elastin): located in, TAS PMID:36399478
- Emid1 (EMI domain containing 1): located in, TAS PMID:36399478
- Fbln1 (fibulin 1): located in, TAS PMID:36399478
- Fbln2 (fibulin 2): located in, TAS PMID:36399478
- Fbln5 (fibulin 5): located in, TAS PMID:36399478
- Fbln7 (fibulin 7): located in, TAS PMID:36399478
- Fbn1 (fibrillin 1): located in, TAS PMID:36399478
- Fbn2 (fibrillin 2): located in, TAS PMID:36399478
- Fga (fibrinogen alpha chain): located in, TAS PMID:36399478
- Fgb (fibrinogen beta chain): located in, TAS PMID:36399478
- Fgg (fibrinogen gamma chain): located in, TAS PMID:36399478
- Fgl1 (fibrinogen-like protein 1): located in, TAS PMID:36399478
- Fgl2 (fibrinogen-like protein 2): located in, TAS PMID:36399478
- Fn1 (fibronectin 1): located in, TAS PMID:36399478
- Fndc1 (fibronectin type III domain containing 1): located in, TAS PMID:36399478
- Fndc7 (fibronectin type III domain containing 7): located in, TAS PMID:36399478
- Fndc8 (fibronectin type III domain containing 8): located in, TAS PMID:36399478
- Gas6 (growth arrest specific 6): located in, TAS PMID:36399478
- Gldn (gliomedin): located in, TAS PMID:36399478
- Hmcn1 (hemicentin 1): located in, TAS PMID:36399478
- Hmcn2 (hemicentin 2): located in, TAS PMID:36399478
- Ibsp (integrin binding sialoprotein): located in, TAS PMID:36399478
- Igfals (insulin-like growth factor binding protein, acid labile subunit): located in, TAS PMID:36399478
- Igfbp1 (insulin-like growth factor binding protein 1): located in, TAS PMID:36399478
- Igfbp2 (insulin-like growth factor binding protein 2): located in, TAS PMID:36399478
- Igfbp3 (insulin-like growth factor binding protein 3): located in, TAS PMID:36399478
- Igfbp4 (insulin-like growth factor binding protein 4): located in, TAS PMID:36399478
- Igfbp5 (insulin-like growth factor binding protein 5): located in, TAS PMID:36399478
- Igfbp6 (insulin-like growth factor binding protein 6): located in, TAS PMID:36399478
- Igfbp7 (insulin-like growth factor binding protein 7): located in, TAS PMID:36399478
- Igfbpl1 (insulin-like growth factor binding protein-like 1): located in, TAS PMID:36399478
- Igsf10 (immunoglobulin superfamily, member 10): located in, TAS PMID:36399478
- Kcp (kielin/chordin-like protein): located in, TAS PMID:36399478
- Lgi1 (leucine-rich repeat LGI family, member 1): located in, TAS PMID:36399478
- Lgi2 (leucine-rich repeat LGI family, member 2): located in, TAS PMID:36399478
- Lgi3 (leucine-rich repeat LGI family, member 3): located in, TAS PMID:36399478
- Lgi4 (leucine-rich repeat LGI family, member 4): located in, TAS PMID:36399478
- Ltbp1 (latent transforming growth factor beta binding protein 1): located in, TAS PMID:36399478
- Ltbp2 (latent transforming growth factor beta binding protein 2): located in, TAS PMID:36399478
- Ltbp3 (latent transforming growth factor beta binding protein 3): located in, TAS PMID:36399478
- Ltbp4 (latent transforming growth factor beta binding protein 4): located in, TAS PMID:36399478
- Matn1 (matrilin 1, cartilage matrix protein): located in, TAS PMID:23962539; TAS PMID:36399478
- Matn2 (matrilin 2): located in, TAS PMID:23962539; TAS PMID:36399478
- Matn3 (matrilin 3): located in, TAS PMID:23962539; TAS PMID:36399478
- Matn4 (matrilin 4): located in, TAS PMID:23962539; TAS PMID:36399478
- Mepe (matrix extracellular phosphoglycoprotein with ASARM motif (bone)): located in, TAS PMID:36399478
- Mfap1a (microfibrillar-associated protein 1A): located in, TAS PMID:36399478
- Mfap1b (microfibrillar-associated protein 1B): located in, TAS PMID:36399478
- Mfap2 (microfibrillar-associated protein 2): located in, TAS PMID:36399478
- Mfap3 (microfibrillar-associated protein 3): located in, TAS PMID:36399478
- Mfap4 (microfibrillar-associated protein 4): located in, TAS PMID:36399478
- Mfap5 (microfibrillar associated protein 5): located in, TAS PMID:36399478
- Mfge8 (milk fat globule EGF and factor V/VIII domain containing): located in, TAS PMID:36399478
- Mgp (matrix Gla protein): located in, TAS PMID:36399478
- Mmrn1 (multimerin 1): located in, TAS PMID:36399478
- Mmrn2 (multimerin 2): located in, TAS PMID:36399478
- Ndnf (neuron-derived neurotrophic factor): located in, TAS PMID:36399478
- Nell2 (NEL-like 2): located in, TAS PMID:36399478
- Oit3 (oncoprotein induced transcript 3): located in, TAS PMID:36399478
- Otog (otogelin): located in, TAS PMID:22159717; IMP PMID:9405633
- Otol1 (otolin 1): located in, TAS PMID:36399478
- Pcolce (procollagen C-endopeptidase enhancer protein): located in, TAS PMID:36399478
- Pcolce2 (procollagen C-endopeptidase enhancer 2): located in, TAS PMID:36399478
- Postn (periostin, osteoblast specific factor): located in, TAS PMID:36399478
- Pxdn (peroxidasin): located in, TAS PMID:36399478; ISS; IEA
- Reln (reelin): located in, TAS PMID:36399478
- Rspo1 (R-spondin 1): located in, TAS PMID:36399478
- Rspo2 (R-spondin 2): located in, TAS PMID:36399478
- Rspo3 (R-spondin 3): located in, TAS PMID:36399478
- Rspo4 (R-spondin 4): located in, TAS PMID:36399478
- Sbspon (somatomedin B and thrombospondin, type 1 domain containing): located in, TAS PMID:36399478
- Sgpp1 (sphingosine-1-phosphate phosphatase 1): located in, TAS PMID:36399478
- Slit1 (slit guidance ligand 1): located in, TAS PMID:22159717; ISS; IEA
- Slit2 (slit guidance ligand 2): located in, TAS PMID:36399478
- Slit3 (slit guidance ligand 3): located in, TAS PMID:36399478
- Smoc1 (SPARC related modular calcium binding 1): located in, TAS PMID:36399478
- Smoc2 (SPARC related modular calcium binding 2): located in, TAS PMID:36399478
- Sned1 (sushi, nidogen and EGF-like domains 1): located in, TAS PMID:36399478
- Sparc (secreted acidic cysteine rich glycoprotein): located in, TAS PMID:36399478
- Sparcl1 (SPARC-like 1): located in, TAS PMID:36399478
- Spon1 (spondin 1, (f-spondin) extracellular matrix protein): located in, TAS PMID:36399478
- Spon2 (spondin 2, extracellular matrix protein): located in, TAS PMID:36399478
- Spp1 (secreted phosphoprotein 1): located in, TAS PMID:36399478
- Srpx (sushi-repeat-containing protein): located in, TAS PMID:36399478
- Svep1 (sushi, von Willebrand factor type A, EGF and pentraxin domain containing 1): located in, TAS PMID:36399478
- Tecta (tectorin alpha): located in, TAS PMID:36399478
- Tectb (tectorin beta): located in, TAS PMID:36399478
- Tgfbi (transforming growth factor, beta induced): located in, TAS PMID:36399478
- Thsd4 (thrombospondin, type I, domain containing 4): located in, TAS PMID:36399478
- Tinagl1 (tubulointerstitial nephritis antigen-like 1): located in, TAS PMID:36399478
- Tnfaip6 (tumor necrosis factor alpha induced protein 6): located in, TAS PMID:36399478
- Tspear (thrombospondin type laminin G domain and EAR repeats): located in, TAS PMID:22159717; ISS; IEA
- Vit (vitrin): located in, TAS PMID:36399478
- Vwa1 (von Willebrand factor A domain containing 1): located in, TAS PMID:36399478
- Vwa2 (von Willebrand factor A domain containing 2): located in, TAS PMID:36399478
- Vwa3a (von Willebrand factor A domain containing 3A): located in, TAS PMID:36399478
- Vwa3b (von Willebrand factor A domain containing 3B): located in, TAS PMID:36399478
- Vwa5a (von Willebrand factor A domain containing 5A): located in, TAS PMID:36399478
- Vwa5b1 (von Willebrand factor A domain containing 5B1): located in, TAS PMID:36399478
- Vwa5b2 (von Willebrand factor A domain containing 5B2): located in, TAS PMID:36399478
- Vwa7 (von Willebrand factor A domain containing 7): located in, TAS PMID:36399478
- Vwce (von Willebrand factor C and EGF domains): located in, TAS PMID:36399478
- Vwde (von Willebrand factor D and EGF domains): located in, TAS PMID:36399478
- Vwf (Von Willebrand factor): located in, TAS PMID:36399478
- Zp1 (zona pellucida glycoprotein 1): located in, TAS PMID:36399478
- Zp2 (zona pellucida glycoprotein 2): located in, TAS PMID:36399478
- Zp3 (zona pellucida glycoprotein 3): located in, TAS PMID:36399478
- Zpld1 (zona pellucida like domain containing 1): located in, TAS PMID:36399478

Further genes annotated to more specific terms (31):
- Loxl1 (lysyl oxidase-like 1)
- Adamts10 (ADAM metallopeptidase with thrombospondin type 1 motif 10)
- Tnn (tenascin N)
- Emilin3 (elastin microfibril interfacer 3)
- Thbs4 (thrombospondin 4)
- Adamtsl4 (ADAMTS-like 4)
- Emilin2 (elastin microfibril interfacer 2)
- Adamtsl5 (ADAMTS-like 5)
- Dcn (decorin)
- Col8a2 (collagen, type VIII, alpha 2)
- Thbs1 (thrombospondin 1)
- Loxl3 (lysyl oxidase-like 3)
- Loxl2 (lysyl oxidase-like 2)
- Col8a1 (collagen, type VIII, alpha 1)
- Thbs3 (thrombospondin 3)
- Emilin1 (elastin microfibril interfacer 1)
- Col6a1 (collagen, type VI, alpha 1)
- Adamtsl3 (ADAMTS-like 3)
- Loxl4 (lysyl oxidase-like 4)
- Col6a3 (collagen, type VI, alpha 3)
- Vcan (versican)
- Lox (lysyl oxidase)
- Col18a1 (collagen, type XVIII, alpha 1)
- Tnc (tenascin C)
- Hspg2 (perlecan (heparan sulfate proteoglycan 2))
- Col6a2 (collagen, type VI, alpha 2)
- Vtn (vitronectin)
- Tnr (tenascin R)
- Col16a1 (collagen, type XVI, alpha 1)
- Thbs2 (thrombospondin 2)
- Bgn (biglycan)
